InterPro Domains 2019
Organism: Saccharomyces cerevisiae
Source: YeastEnrichr
Each entry lists genes whose proteins contain a domain or belong to a family.

MSH3, MSH4, MSH5, MSH6, MSH1, MSH2 (DNA mismatch repair protein MutS, core)
CDC24, ROM1, ROM2, TUS1, FUS2, BUD3 (Dbl homology (DH) domain)
PRP22, PRP43, DHR2, PRP2, ECM16, PRP16 (Domain of unknown function DUF1605)
CDC14, TEP1, MSG5, SDP1, PPS1, YVH1 (Dual specificity phosphatase, catalytic domain)
CDC14, MSG5, SDP1, PPS1, YVH1 (Dual specificity protein phosphatase domain)
PAN1, END3, EDE1, IRS4, TAX4 (EH domain)
YAP1802, ENT1, ENT2, ENT3, ENT4, ENT5, YAP1801, SLA2 (ENTH  domain)
RIA1, MEF1, MEF2, GUF1, EFT1, SNU114, EFT2 (Elongation factor EFG, domain V-like)
ENO1, ENO2, ERR1, ERR2, ERR3 (Enolase, C-terminal TIM barrel domain)
ENO1, ENO2, ERR1, ERR2, ERR3 (Enolase, N-terminal)
PAN2, REX4, REX2, REX3, RNH70 (Exonuclease, RNase T/DNA polymerase III)
SKI6, MTR3, RRP43, RRP42, RRP45, RRP46 (Exoribonuclease, phosphorolytic domain 1)
AIM14, FRE1, FRE3, FRE2, FRE5, FRE4, FRE7, FRE6 (FAD-binding 8)
MEC1, TEL1, TRA1, TOR2, TOR1 (FATC domain)
TIM50, PSR1, PSR2, FCP1, NEM1 (FCP1 homology domain)
PIB1, FAB1, VPS27, PIB2, PEP7 (FYVE zinc finger)
AIM14, FRE1, FRE3, FRE2, FRE5, FRE4, FRE7, FRE6 (Ferric reductase, NAD binding domain)
NCP1, YCP4, PST2, RFS1, TYW1, MET5, TAH18 (Flavodoxin/nitric oxide synthase)
MCR1, NCP1, AIM33, CBR1, MET10, PGA3, TAH18 (Flavoprotein pyridine nucleotide cytochrome reductase)
MCR1, AIM33, CBR1, YHB1, CYC2, PGA3 (Flavoprotein pyridine nucleotide cytochrome reductase-like, FAD-binding domain)
MVD1, GAL3, THR1, ERG12, ERG8, GAL1 (GHMP kinase N-terminal domain)
MDR1, YSP2, LAM4, ATG26, LAM6, LAM5 (GRAM domain)
GLT1, ASN1, ASN2, DUG3, ADE4, GFA1 (Glutamine amidotransferase type 2 domain)
GTT1, TEF4, GTT2, CAM1, URE2 (Glutathione S-transferase, C-terminal)
GTO3, ECM4, GTT1, TEF4, GTT2, CAM1, URE2 (Glutathione S-transferase, C-terminal-like)
GTO3, ECM4, GTT1, TEF4, GTT2, CAM1, URE2, GTO1 (Glutathione S-transferase, N-terminal)
CRR1, KRE6, CRH1, UTR2, SKN1 (Glycoside hydrolase family 16)
IMA1, MAL12, IMA4, GLC3, IMA5, IMA2, IMA3, MAL32 (Glycosyl hydrolase, family 13, catalytic domain)
PMT5, PMT4, PMT7, PMT6, PMT1, PMT3, PMT2 (Glycosyl transferase family 39/83)
RSP5, HUL4, UFD4, HUL5, TOM1 (HECT domain)
SFL1, HMS2, HSF1, SKN7, MGA1 (Heat shock factor (HSF)-type, DNA-binding)
SCJ1, YDJ1, MDJ1, APJ1, XDJ1 (Heat shock protein DnaJ, cysteine-rich domain)
PRP22, PRP43, DHR2, PRP2, ECM16, PRP16 (Helicase-associated domain)
ABF2, ROX1, HMO1, SPP41, NHP10, NHP6B, NHP6A, IXR1 (High mobility group box domain)
HOS2, HOS1, HOS3, RPD3, HDA1 (Histone deacetylase domain)
SCEI, AI3, BI3, BI2, AI4, AI5_BETA, BI4, AI5_ALPHA (Homing endonuclease, LAGLIDADG)
IDH1, LEU2, IDH2, IDP1, IDP2, LYS12, IDP3 (Isopropylmalate dehydrogenase-like domain)
RPH1, ECM5, JHD1, JHD2, GIS1 (JmjC domain)
MER1, HEK2, KRR1, PBP2, MSL5, SCP160 (K Homology domain)
RRP40, MER1, HEK2, RRP4, PBP2, MSL5, SCP160 (K Homology domain, type 1)
